# negative regulation of release of sequestered calcium ion into cytosol

Organism: Homo sapiens
Source: miEAA, miRPathDB GO Biological process mature

microRNAs (5):
- hsa-let-7c-3p
- hsa-miR-1-3p
- hsa-miR-196b-5p
- hsa-miR-29b-3p
- hsa-miR-4260
